Organism: Mus musculus
Source: Mouse Genome Informatics, Mammalian Phenotype annotations of single-gene genotypes

Genes whose perturbation gives this phenotype (1):
- Upf3b (UPF3 regulator of nonsense transcripts homolog B (yeast)): Upf3b<Gt(IST14619B5)Tigm>/Y PMID:28948974; Upf3b<Gt(IST14619B5)Tigm>/Upf3b<Gt(IST14619B5)Tigm> PMID:28948974

Phenotype: decreased slow-wave sleep duration
reduced length of time of the third, or deep sleep stage of NREM sleep
Identifier: MP:0012292
Synonyms: decreased deep sleep duration; decreased SWS duration
Parent terms: is a abnormal slow-wave sleep pattern
